# BZIP17 (AT2G40950)

Organism: Arabidopsis thaliana
Source: AGRIS AtRegNet

Confirmed direct targets, PMID 25533953 (3):
- AT4G35160 (O-methyltransferase family protein)
- ATE2F2 (winged-helix DNA-binding transcription factor family protein)
- C4H (cinnamate-4-hydroxylase)
